Organism: Homo sapiens
Source: Harmonizome dataset GO Molecular Function Annotations 2025
Set type: molecular function
Association: gene-molecular function associations from curated gene annotations
Measurement: association by literature curation

Genes (10):
- MBD4 (methyl-CpG binding domain 4, DNA glycosylase)
- MPG (N-methylpurine DNA glycosylase)
- MUTYH (mutY DNA glycosylase)
- NEIL1 (nei like DNA glycosylase 1)
- NEIL2 (nei like DNA glycosylase 2)
- NEIL3 (nei like DNA glycosylase 3)
- NTHL1 (nth like DNA glycosylase 1)
- RPS3 (ribosomal protein S3)
- SMUG1 (single-strand-selective monofunctional uracil-DNA glycosylase 1)
- TDG (thymine DNA glycosylase)

Gene list: DNA N-glycosylase activity
Catalysis of the removal of damaged bases by cleaving the N-C1' glycosidic bond between the target damaged DNA base and the deoxyribose sugar. The reaction releases a free base and leaves an apurinic/apyrimidinic (AP) site. (Gene Ontology, GO_0019104)
Link: http://amigo.geneontology.org/amigo/term/GO:0019104
